Set: LINC02458
Species: Homo sapiens
Database: Enrichr library lncHUB lncRNA Co-Expression
Set type: genes whose expression correlates most with the named gene across public RNA-seq samples
Resource: https://amp.pharm.mssm.edu/lnchub/

Genes (100):
- ADAMTS3 (ADAM metallopeptidase with thrombospondin type 1 motif 3)
- ADAMTS7 (ADAM metallopeptidase with thrombospondin type 1 motif 7)
- ANGPTL1 (angiopoietin like 1)
- ARHGAP28 (Rho GTPase activating protein 28)
- ARHGEF25 (Rho guanine nucleotide exchange factor 25)
- ARL1 (ARF like GTPase 1)
- B4GALNT1 (beta-1,4-N-acetyl-galactosaminyltransferase 1)
- BARHL2 (BarH like homeobox 2)
- BOC (BOC cell adhesion associated, oncogene regulated)
- C1QTNF2 (C1q and TNF related 2)
- CCDC144NL (CCDC144A N-terminal like (pseudogene))
- CCDC38 (coiled-coil domain containing 38)
- CFAP44 (cilia and flagella associated protein 44)
- CMKLR1 (chemerin chemokine-like receptor 1)
- COL15A1 (collagen type XV alpha 1 chain)
- COL25A1 (collagen type XXV alpha 1 chain)
- COL6A1 (collagen type VI alpha 1 chain)
- COLEC12 (collectin subfamily member 12)
- CWC27 (CWC27 spliceosome associated cyclophilin)
- DCAF12L2 (DDB1 and CUL4 associated factor 12 like 2)
- DCHS1 (dachsous cadherin-related 1)
- DLX1 (distal-less homeobox 1)
- DLX2 (distal-less homeobox 2)
- DPM2 (dolichyl-phosphate mannosyltransferase subunit 2, regulatory)
- DPT (dermatopontin)
- EBF3 (EBF transcription factor 3)
- EPHA3 (EPH receptor A3)
- FAT3 (FAT atypical cadherin 3)
- FGF23 (fibroblast growth factor 23)
- FKBP7 (FKBP prolyl isomerase 7)
- FOXR2 (forkhead box R2)
- FSTL5 (follistatin like 5)
- GABRR1 (gamma-aminobutyric acid type A receptor subunit rho1)
- GAGE10 (G antigen 10)
- GAGE12J (G antigen 12J)
- GAS2L3 (growth arrest specific 2 like 3)
- GOLGA8F (golgin A8 family member F)
- GOLGA8G (golgin A8 family member G)
- GPC2 (glypican 2)
- GSN (gelsolin)
- H2BW1 (H2B.W histone 1)
- HIC1 (HIC ZBTB transcriptional repressor 1)
- HLX (H2.0 like homeobox)
- HOXD13 (homeobox D13)
- IGDCC3 (immunoglobulin superfamily DCC subclass member 3)
- IL17RD (interleukin 17 receptor D)
- KCNK2 (potassium two pore domain channel subfamily K member 2)
- KERA (keratocan)
- LAMA4 (laminin subunit alpha 4)
- LHX8 (LIM homeobox 8)
- LOXL3 (lysyl oxidase like 3)
- LPAR1 (lysophosphatidic acid receptor 1)
- LRFN5 (leucine rich repeat and fibronectin type III domain containing 5)
- MAEL (maelstrom spermatogenic transposon silencer)
- MAGEA11 (MAGE family member A11)
- MAGEB1 (MAGE family member B1)
- MAGEB10 (MAGE family member B10)
- MEOX2 (mesenchyme homeobox 2)
- MMP16 (matrix metallopeptidase 16)
- MMP2 (matrix metallopeptidase 2)
- MOXD1 (monooxygenase DBH like 1)
- MRC2 (mannose receptor C-type 2)
- MTX3 (metaxin 3)
- MYL10 (myosin light chain 10)
- NINJ2 (ninjurin 2)
- ODAD2 (outer dynein arm docking complex subunit 2)
- OPN1SW (opsin 1, short wave sensitive)
- OR5M1 (olfactory receptor family 5 subfamily M member 1)
- OS9 (OS9 endoplasmic reticulum lectin)
- PAGE2B (PAGE family member 2B)
- PCDH18 (protocadherin 18)
- PCOLCE (procollagen C-endopeptidase enhancer)
- PDE7B (phosphodiesterase 7B)
- PPEF1 (protein phosphatase with EF-hand domain 1)
- PRND (prion like protein doppel)
- PRSS35 (serine protease 35)
- PTPA (protein phosphatase 2 phosphatase activator)
- RARB (retinoic acid receptor beta)
- RLIG1 (RNA 5'-phosphate and 3'-OH ligase 1)
- RNF175 (ring finger protein 175)
- S1PR2 (sphingosine-1-phosphate receptor 2)
- SCN7A (sodium voltage-gated channel alpha subunit 7)
- SERPINH1 (serpin family H member 1)
- SLC26A10P (solute carrier family 26 member 10, pseudogene)
- SPRY2 (sprouty RTK signaling antagonist 2)
- SPRY4 (sprouty RTK signaling antagonist 4)
- SRPX (sushi repeat containing protein X-linked)
- SSX2 (SSX family member 2)
- SSX2B (SSX family member 2B)
- ST6GALNAC6 (ST6 N-acetylgalactosaminide alpha-2,6-sialyltransferase 6)
- TCF4 (transcription factor 4)
- TEX13C (TEX13 family member C)
- THBS4 (thrombospondin 4)
- TRIB2 (tribbles pseudokinase 2)
- TRIL (TLR4 interactor with leucine rich repeats)
- TWIST1 (twist family bHLH transcription factor 1)
- USP22 (ubiquitin specific peptidase 22)
- VASH1 (vasohibin 1)
- ZFHX4 (zinc finger homeobox 4)
- ZNF286A (zinc finger protein 286A)
